# abnormal outer hair cell stereociliary bundle morphology

Organism: Mus musculus (genes given as human orthologs)
Source: Harmonizome dataset MPO Gene-Phenotype Associations
Set type: phenotype
Association: gene-phenotype associations from phenotyping studies of knockout mice
Measurement: association by various assays depending on phenotype

any structural anomaly or disruption of the typical V or W-like pattern of arrangement of mechanosensitive hair bundles located at the apical end of cochlear OHCs; each hair bundle is normally composed of ~100 nonmotile, actin-filled microvilli (stereocilia) arranged in rows of increasing height and coupled to one another by morphologically distinct links: tip links, horizontal top connectors, shaft connectors, and ankle links; most hair bundles also possess a single motile kinocilium immediately adjacent to the tallest (outermost) row of stereocilia; a fifth link type, the kinocilial link, connects the kinocilium to its neighboring stereocilia (Mammalian Phenotype Ontology, MP_0004527)

Genes (47):
- MKKS (MKKS centrosomal shuttling protein)
- TMPRSS3 (transmembrane serine protease 3)
- RDX (radixin)
- LOC102723475 (potassium voltage-gated channel subfamily E regulatory subunit 1B)
- BBS4 (Bardet-Biedl syndrome 4)
- ATP8B1 (ATPase phospholipid transporting 8B1)
- USH1C (USH1 protein network component harmonin)
- FSCN2 (fascin actin-bundling protein 2, retinal)
- MYO7A (myosin VIIA)
- ADGRV1 (adhesion G protein-coupled receptor V1)
- PAX8 (paired box 8)
- TRIOBP (TRIO and F-actin binding protein)
- CASP3 (caspase 3)
- LRP6 (LDL receptor related protein 6)
- MSRB3 (methionine sulfoxide reductase B3)
- LHFPL5 (LHFPL tetraspan subfamily member 5)
- TMC1 (transmembrane channel like 1)
- CDH23 (cadherin related 23)
- ATOH1 (atonal bHLH transcription factor 1)
- PTK7 (protein tyrosine kinase 7 (inactive))
- CELSR1 (cadherin EGF LAG seven-pass G-type receptor 1)
- GRXCR1 (glutaredoxin and cysteine rich domain containing 1)
- MKS1 (MKS transition zone complex subunit 1)
- BBS1 (Bardet-Biedl syndrome 1)
- MYO15A (myosin XVA)
- ATP2B2 (ATPase plasma membrane Ca2+ transporting 2)
- MYO6 (myosin VI)
- STRC (stereocilin)
- CACNA1D (calcium voltage-gated channel subunit alpha1 D)
- SEC24B (SEC24 homolog B, COPII component)
- CLRN1 (clarin 1)
- USH1G (USH1 protein network component sans)
- POU4F3 (POU class 4 homeobox 3)
- SYNJ2 (synaptojanin 2)
- PDZD7 (PDZ domain containing 7)
- WHRN (whirlin)
- ACTG1 (actin gamma 1)
- PTPRQ (protein tyrosine phosphatase receptor type Q)
- NR2F1 (nuclear receptor subfamily 2 group F member 1)
- GFI1 (growth factor independent 1 transcriptional repressor)
- EYA1 (EYA transcriptional coactivator and phosphatase 1)
- FAT4 (FAT atypical cadherin 4)
- CLDN9 (claudin 9)
- VANGL2 (VANGL planar cell polarity protein 2)
- PCDH15 (protocadherin related 15)
- CLDN14 (claudin 14)
- TSHR (thyroid stimulating hormone receptor)

Link: http://www.informatics.jax.org/searches/Phat.cgi?id=MP:0004527
